Organism: Homo sapiens
Source: miEAA, GO Annotations indirect mature

microRNAs (313):
hsa-let-7a-5p hsa-let-7b-5p hsa-let-7c-5p hsa-let-7d-5p hsa-let-7e-5p hsa-let-7f-5p hsa-let-7g-5p hsa-let-7i-5p hsa-miR-1-3p hsa-miR-106a-3p hsa-miR-106a-5p hsa-miR-106b-5p hsa-miR-1178-3p hsa-miR-1200 hsa-miR-122-5p hsa-miR-1228-3p hsa-miR-1236-3p hsa-miR-124-3p hsa-miR-1244 hsa-miR-1247-3p hsa-miR-1250-3p hsa-miR-1252-5p hsa-miR-125b-5p hsa-miR-1271-5p hsa-miR-1273h-5p
hsa-miR-1277-5p hsa-miR-128-3p hsa-miR-129-5p hsa-miR-1301-3p hsa-miR-1302 hsa-miR-130b-5p hsa-miR-140-3p hsa-miR-142-5p hsa-miR-143-3p hsa-miR-145-3p hsa-miR-145-5p hsa-miR-149-5p hsa-miR-153-5p hsa-miR-15a-5p hsa-miR-15b-5p hsa-miR-16-5p hsa-miR-17-5p hsa-miR-181a-5p hsa-miR-181b-5p hsa-miR-181c-5p hsa-miR-181d-5p hsa-miR-182-5p hsa-miR-183-3p hsa-miR-186-5p hsa-miR-190a-3p
hsa-miR-191-5p hsa-miR-195-5p hsa-miR-196a-5p hsa-miR-196b-5p hsa-miR-1972 hsa-miR-199a-3p hsa-miR-199b-3p hsa-miR-19a-3p hsa-miR-19b-3p hsa-miR-206 hsa-miR-20a-5p hsa-miR-20b-5p hsa-miR-21-5p hsa-miR-210-5p hsa-miR-215-3p hsa-miR-216a-3p hsa-miR-218-1-3p hsa-miR-221-3p hsa-miR-222-5p hsa-miR-2276-3p hsa-miR-2276-5p hsa-miR-24-3p hsa-miR-2681-5p hsa-miR-27a-3p hsa-miR-27a-5p
hsa-miR-27b-3p hsa-miR-30b-3p hsa-miR-30b-5p hsa-miR-30c-1-3p hsa-miR-30c-2-3p hsa-miR-3120-5p hsa-miR-3129-3p hsa-miR-3129-5p hsa-miR-3133 hsa-miR-3163 hsa-miR-3183 hsa-miR-3187-3p hsa-miR-3189-3p hsa-miR-3190-3p hsa-miR-3191-5p hsa-miR-320a-3p hsa-miR-320b hsa-miR-320c hsa-miR-320d hsa-miR-320e hsa-miR-326 hsa-miR-329-3p hsa-miR-329-5p hsa-miR-330-3p hsa-miR-330-5p
hsa-miR-331-5p hsa-miR-335-3p hsa-miR-335-5p hsa-miR-340-5p hsa-miR-342-3p hsa-miR-3606-5p hsa-miR-3613-3p hsa-miR-362-3p hsa-miR-3663-5p hsa-miR-3667-5p hsa-miR-3672 hsa-miR-3680-3p hsa-miR-3681-3p hsa-miR-3689a-3p hsa-miR-3689b-3p hsa-miR-3689c hsa-miR-3689d hsa-miR-374b-3p hsa-miR-374b-5p hsa-miR-377-3p hsa-miR-377-5p hsa-miR-378a-5p hsa-miR-383-3p hsa-miR-3927-3p hsa-miR-3941
hsa-miR-410-3p hsa-miR-4257 hsa-miR-4262 hsa-miR-4274 hsa-miR-4280 hsa-miR-4284 hsa-miR-4287 hsa-miR-4298 hsa-miR-4429 hsa-miR-4435 hsa-miR-4452 hsa-miR-4458 hsa-miR-4464 hsa-miR-4469 hsa-miR-4476 hsa-miR-4485-5p hsa-miR-4491 hsa-miR-4494 hsa-miR-4500 hsa-miR-450b-5p hsa-miR-4512 hsa-miR-4519 hsa-miR-4524a-3p hsa-miR-4524a-5p hsa-miR-4524b-5p
hsa-miR-4534 hsa-miR-4537 hsa-miR-454-3p hsa-miR-4635 hsa-miR-4639-5p hsa-miR-4643 hsa-miR-4644 hsa-miR-4648 hsa-miR-4650-5p hsa-miR-4657 hsa-miR-466 hsa-miR-4660 hsa-miR-4668-5p hsa-miR-4672 hsa-miR-4684-3p hsa-miR-4685-3p hsa-miR-4694-3p hsa-miR-4700-3p hsa-miR-4701-5p hsa-miR-4716-5p hsa-miR-4722-5p hsa-miR-4723-3p hsa-miR-4724-3p hsa-miR-4731-3p hsa-miR-4735-5p
hsa-miR-4738-3p hsa-miR-4748 hsa-miR-4749-3p hsa-miR-4755-3p hsa-miR-4768-3p hsa-miR-4768-5p hsa-miR-4770 hsa-miR-4772-3p hsa-miR-4781-3p hsa-miR-4795-5p hsa-miR-4797-5p hsa-miR-4801 hsa-miR-484 hsa-miR-485-5p hsa-miR-498-5p hsa-miR-499a-3p hsa-miR-499b-3p hsa-miR-5007-5p hsa-miR-5011-5p hsa-miR-504-3p hsa-miR-5047 hsa-miR-505-3p hsa-miR-506-3p hsa-miR-506-5p hsa-miR-507
hsa-miR-510-3p hsa-miR-513b-3p hsa-miR-513c-5p hsa-miR-514b-5p hsa-miR-518c-5p hsa-miR-519d-3p hsa-miR-526b-3p hsa-miR-541-5p hsa-miR-544a hsa-miR-548ao-3p hsa-miR-548p hsa-miR-548s hsa-miR-548v hsa-miR-557 hsa-miR-5581-3p hsa-miR-5583-5p hsa-miR-5586-3p hsa-miR-5590-3p hsa-miR-564 hsa-miR-5692a hsa-miR-5693 hsa-miR-5696 hsa-miR-579-3p hsa-miR-580-3p hsa-miR-580-5p
hsa-miR-588 hsa-miR-6079 hsa-miR-6086 hsa-miR-6088 hsa-miR-6089 hsa-miR-613 hsa-miR-6131 hsa-miR-6134 hsa-miR-642a-3p hsa-miR-642a-5p hsa-miR-642b-3p hsa-miR-6499-3p hsa-miR-6505-5p hsa-miR-6507-3p hsa-miR-6507-5p hsa-miR-6509-5p hsa-miR-6513-3p hsa-miR-6514-5p hsa-miR-6516-5p hsa-miR-655-5p hsa-miR-659-3p hsa-miR-662 hsa-miR-664b-3p hsa-miR-671-5p hsa-miR-6721-5p
hsa-miR-6731-5p hsa-miR-6733-3p hsa-miR-6753-3p hsa-miR-6764-3p hsa-miR-6769b-3p hsa-miR-6773-3p hsa-miR-6777-3p hsa-miR-6779-5p hsa-miR-6780a-5p hsa-miR-6782-3p hsa-miR-6788-3p hsa-miR-6788-5p hsa-miR-6790-3p hsa-miR-6799-5p hsa-miR-6800-3p hsa-miR-6801-3p hsa-miR-6801-5p hsa-miR-6807-5p hsa-miR-6810-3p hsa-miR-6817-3p hsa-miR-6821-3p hsa-miR-6824-3p hsa-miR-6828-5p hsa-miR-6831-5p hsa-miR-6832-5p
hsa-miR-6833-3p hsa-miR-6833-5p hsa-miR-6851-5p hsa-miR-6864-3p hsa-miR-6867-3p hsa-miR-6871-5p hsa-miR-6872-3p hsa-miR-6873-3p hsa-miR-6876-5p hsa-miR-6878-5p hsa-miR-6880-5p hsa-miR-6887-3p hsa-miR-6888-3p hsa-miR-6892-3p hsa-miR-7-5p hsa-miR-7107-3p hsa-miR-7110-3p hsa-miR-7112-5p hsa-miR-7113-3p hsa-miR-7150 hsa-miR-7156-3p hsa-miR-7161-3p hsa-miR-7847-3p hsa-miR-7977 hsa-miR-8055
hsa-miR-8064 hsa-miR-8066 hsa-miR-8082 hsa-miR-8085 hsa-miR-8485 hsa-miR-887-5p hsa-miR-891a-3p hsa-miR-891b hsa-miR-92a-3p hsa-miR-93-5p hsa-miR-936 hsa-miR-96-5p hsa-miR-98-5p

microRNA set: sphingosine biosynthetic process (GO:0046512)
